# Charcot-Marie-Tooth disease type 2KK

Organism: Mus musculus
Source: Alliance of Genome Resources disease annotations
Evidence codes: IEA electronic annotation

A Charcot-Marie-Tooth disease type 2 characterized by motor nerves in the lower limbs, leading to gait difficulties with foot drop, increased falls, muscle atrophy of the lower limbs, and areflexia that has material basis in homozygous mutation in the ARHGAP19 gene on chromosome 10q24.

Associated genes (1):
- Arhgap19 (Rho GTPase activating protein 19): implicated via orthology, IEA based on ARHGAP19 (Hsa)

Identifier: DOID:0061251
Synonyms: Charcot-Marie-Tooth disease, axonal, type 2KK; CMT2KK
Parent terms: is a Charcot-Marie-Tooth disease type 2; is a autosomal recessive disease
